# mTOR Hyperactivation after Status Epilepticus

Organism: Homo sapiens
Source: Enrichr library Elsevier Pathway Collection
Set type: genes taking part in a curated pathway
Resource: http://www.transgene.ru/disease-pathways/

Genes (17):
AKT1, EIF4E, EIF4EBP1, GNAQ, GRM1, GRM5, HOMER1, ITPR1, MTOR, PDPK1, PLCB3, RHEB, RPS6, RPS6KB1, SHANK2, TSC1, TSC2
